Set: X-linked distal spinal muscular atrophy type 3 ORPHA:139557
Species: Homo sapiens
Database: Enrichr library Orphanet Augmented 2021
Set type: genes associated with a disease
Resource: http://www.orphadata.org/

Genes (101):
- ACAP2 (ArfGAP with coiled-coil, ankyrin repeat and PH domains 2)
- AP3B1 (adaptor related protein complex 3 subunit beta 1)
- AP4E1 (adaptor related protein complex 4 subunit epsilon 1)
- ASXL2 (ASXL transcriptional regulator 2)
- ATAD2B (ATPase family AAA domain containing 2B)
- ATF6 (activating transcription factor 6)
- ATP11B (ATPase phospholipid transporting 11B (putative))
- ATP7A (ATPase copper transporting alpha)
- BACH1 (BTB domain and CNC homolog 1)
- BIRC6 (baculoviral IAP repeat containing 6)
- BRWD3 (bromodomain and WD repeat domain containing 3)
- CEP350 (centrosomal protein 350)
- COG5 (component of oligomeric golgi complex 5)
- CSNK1G1 (casein kinase 1 gamma 1)
- DENND4C (DENN domain containing 4C)
- DMXL1 (Dmx like 1)
- DPP8 (dipeptidyl peptidase 8)
- EDEM3 (ER degradation enhancing alpha-mannosidase like protein 3)
- ERBIN (erbb2 interacting protein)
- EXOC8 (exocyst complex component 8)
- FBXO38 (F-box protein 38)
- FNIP1 (folliculin interacting protein 1)
- FRYL (FRY like transcription coactivator)
- GAPVD1 (GTPase activating protein and VPS9 domains 1)
- GDAP2 (ganglioside induced differentiation associated protein 2)
- HEATR5B (HEAT repeat containing 5B)
- HELZ (helicase with zinc finger)
- HIPK3 (homeodomain interacting protein kinase 3)
- IQGAP1 (IQ motif containing GTPase activating protein 1)
- KDM5A (lysine demethylase 5A)
- KLHL28 (kelch like family member 28)
- LIN54 (lin-54 DREAM MuvB core complex component)
- LNPEP (leucyl and cystinyl aminopeptidase)
- LTN1 (listerin E3 ubiquitin protein ligase 1)
- MAP3K2 (mitogen-activated protein kinase kinase kinase 2)
- MED13 (mediator complex subunit 13)
- MED23 (mediator complex subunit 23)
- MFAP3 (microfibril associated protein 3)
- MKLN1 (muskelin 1)
- MON2 (MON2 regulator of endosome-to-Golgi trafficking)
- MORC3 (MORC family CW-type zinc finger 3)
- NIPBL (NIPBL cohesin loading factor)
- NPAT (nuclear protein, coactivator of histone transcription)
- NSUN3 (NOP2/Sun RNA methyltransferase 3)
- OSBPL8 (oxysterol binding protein like 8)
- PHF20L1 (PHD finger protein 20 like 1)
- PIKFYVE (phosphoinositide kinase, FYVE-type zinc finger containing)
- PKN2 (protein kinase N2)
- POLK (DNA polymerase kappa)
- PPIP5K2 (diphosphoinositol pentakisphosphate kinase 2)
- RAPGEF6 (Rap guanine nucleotide exchange factor 6)
- RC3H1 (ring finger and CCCH-type domains 1)
- RIC1 (RIC1 partner of RAB6A GEF complex)
- RICTOR (RPTOR independent companion of MTOR complex 2)
- RLIM (ring finger protein, LIM domain interacting)
- RNF169 (ring finger protein 169)
- SCAF11 (SR-related CTD associated factor 11)
- SCYL2 (SCY1 like pseudokinase 2)
- SETX (senataxin)
- SLC10A7 (solute carrier family 10 member 7)
- SLC30A7 (solute carrier family 30 member 7)
- SMCHD1 (structural maintenance of chromosomes flexible hinge domain containing 1)
- SNX13 (sorting nexin 13)
- SOS2 (SOS Ras/Rho guanine nucleotide exchange factor 2)
- SP3 (Sp3 transcription factor)
- SPG11 (SPG11 vesicle trafficking associated, spatacsin)
- SPTY2D1 (SPT2 chromatin protein domain containing 1)
- STAG1 (STAG1 cohesin complex component)
- STAM2 (signal transducing adaptor molecule 2)
- TAF1 (TATA-box binding protein associated factor 1)
- TASOR (transcription activation suppressor)
- TCP11L2 (t-complex 11 like 2)
- TENT2 (terminal nucleotidyltransferase 2)
- TET2 (tet methylcytosine dioxygenase 2)
- TMF1 (TATA element modulatory factor 1)
- TRAPPC8 (trafficking protein particle complex subunit 8)
- TRIP12 (thyroid hormone receptor interactor 12)
- TRPM7 (transient receptor potential cation channel subfamily M member 7)
- TUT7 (terminal uridylyl transferase 7)
- UBR1 (ubiquitin protein ligase E3 component n-recognin 1)
- UBR2 (ubiquitin protein ligase E3 component n-recognin 2)
- UHMK1 (U2AF homology motif kinase 1)
- USP15 (ubiquitin specific peptidase 15)
- USP34 (ubiquitin specific peptidase 34)
- USP38 (ubiquitin specific peptidase 38)
- VCPIP1 (valosin containing protein interacting protein 1)
- VPS13B (vacuolar protein sorting 13 homolog B)
- VPS13C (vacuolar protein sorting 13 homolog C)
- VPS50 (VPS50 subunit of EARP/GARPII complex)
- WASHC4 (WASH complex subunit 4)
- XRN1 (5'-3' exoribonuclease 1)
- ZBED6 (zinc finger BED-type containing 6)
- ZBTB11 (zinc finger and BTB domain containing 11)
- ZFX (zinc finger protein X-linked)
- ZNF148 (zinc finger protein 148)
- ZNF407 (zinc finger protein 407)
- ZNF624 (zinc finger protein 624)
- ZNF654 (zinc finger protein 654)
- ZNF699 (zinc finger protein 699)
- ZNF800 (zinc finger protein 800)
- ZNF81 (zinc finger protein 81)
